Organism: Homo sapiens
Source: miEAA, miRTarBase mature

microRNAs (1):
hsa-miR-1229-3p

microRNA set: KRT28
